Organism: Homo sapiens
Source: Gene Ontology annotations
Aspect: cellular component
Evidence codes: IBA biological aspect of ancestor; IPI physical interaction

Genes annotated directly (38):
- EIF4A3 (eukaryotic translation initiation factor 4A3): part of, IPI PMID:30728453
- PRPF19 (pre-mRNA processing factor 19): part of, IPI PMID:30728453
- SNRPD1 (small nuclear ribonucleoprotein D1 polypeptide): part of, IPI PMID:30728453
- CDC5L (cell division cycle 5 like): part of, IPI PMID:30728453
- SNRPB (small nuclear ribonucleoprotein polypeptides B and B1): part of, IPI PMID:30728453
- CASC3 (CASC3 exon junction complex subunit): part of, IPI PMID:30728453
- ISY1 (ISY1 spliceosome associated protein): part of, IBA
- XAB2 (XPA binding protein 2): part of, IPI PMID:30728453
- SNRNP40 (small nuclear ribonucleoprotein U5 subunit 40): part of, IPI PMID:30728453
- SRRM2 (serine/arginine repetitive matrix 2): part of, IPI PMID:30728453
- SNRPF (small nuclear ribonucleoprotein polypeptide F): part of, IPI PMID:30728453
- BUD31 (BUD31 spliceosome associated protein): part of, IPI PMID:30728453
- SLU7 (spliceosome associated SLU7): part of, IPI PMID:30728453
- PPIL1 (peptidylprolyl isomerase like 1): part of, IPI PMID:30728453
- CWC15 (CWC15 spliceosome associated protein): part of, IPI PMID:30728453
- CWC22 (CWC22 spliceosome associated protein): part of, IPI PMID:30728453
- PPIE (peptidylprolyl isomerase E): part of, IPI PMID:30728453
- CRNKL1 (crooked neck pre-mRNA splicing factor 1): part of, IPI PMID:30728453
- MAGOH (mago homolog, exon junction complex subunit): part of, IPI PMID:30728453
- SNRPB2 (small nuclear ribonucleoprotein polypeptide B2): part of, IPI PMID:30728453
- SYF2 (SYF2 pre-mRNA splicing factor): part of, IPI PMID:30728453
- PRPF8 (pre-mRNA processing factor 8): part of, IPI PMID:30728453
- SNW1 (SNW domain containing 1): part of, IPI PMID:30728453
- RBM22 (RNA binding motif protein 22): part of, IPI PMID:30728453
- SNRNP200 (small nuclear ribonucleoprotein U5 subunit 200): part of, IPI PMID:30728453
- RBM8A (RNA binding motif protein 8A): part of, IPI PMID:30728453
- BCAS2 (BCAS2 pre-mRNA processing factor): part of, IPI PMID:30728453
- SNRPA1 (small nuclear ribonucleoprotein polypeptide A'): part of, IPI PMID:30728453
- AQR (aquarius intron-binding spliceosomal factor): part of, IPI PMID:30728453
- CDC40 (cell division cycle 40): part of, IPI PMID:30728453
- SNRPD3 (small nuclear ribonucleoprotein D3 polypeptide): part of, IPI PMID:30728453
- SNRPE (small nuclear ribonucleoprotein polypeptide E): part of, IPI PMID:30728453
- DHX8 (DEAH-box helicase 8): part of, IPI PMID:30728453
- SNRPG (small nuclear ribonucleoprotein polypeptide G): part of, IPI PMID:30728453
- SNRPD2 (small nuclear ribonucleoprotein D2 polypeptide): part of, IPI PMID:30728453
- EFTUD2 (elongation factor Tu GTP binding domain containing 2): part of, IPI PMID:30728453
- PLRG1 (pleiotropic regulator 1): part of, IPI PMID:30728453
- PRKRIP1 (PRKR interacting protein 1): part of, IPI PMID:30728453

Further genes annotated to more specific terms (1):
- PRPF18 (pre-mRNA processing factor 18)

GO term: post-spliceosomal complex
A spliceosomal complex that is formed following the second splicing event and contains the spliced product, the excised intron, and three snRNPs, including U5.
Identifier: GO:0071020
Parent terms: is a spliceosomal complex
Child terms with annotated genes: U2-type post-spliceosomal complex (1)
